cuneate nucleus
Mus musculus, Alliance of Genome Resources curated wild-type expression

Identifier: EMAPA:35268
Parent terms: is a brainstem nucleus; part of medulla oblongata
Aspect: anatomical structure

Genes expressed here (19):
- Rtn4r (reticulon 4 receptor): (TS28, RNA in situ) PMID:14664809
- Prmt8 (protein arginine N-methyltransferase 8): (TS28, RNA in situ) PMID:17512914; (TS28, immunohistochemistry) PMID:19576965
- Tnk2 (tyrosine kinase, non-receptor, 2): (TS27, RNA in situ) PMID:16750431; (TS28, RNA in situ) PMID:16750431
- Elmo1 (engulfment and cell motility 1): (TS28, RNA in situ) PMID:31521773
- Lsamp (limbic system-associated membrane protein): (TS28, knock-in reporter) PMID:24633737
- Rora (RAR-related orphan receptor alpha): (TS28, RNA in situ) PMID:9220474
- Kcnip2 (Kv channel-interacting protein 2): (TS28, RNA in situ) PMID:16112838
- Kcnip3 (Kv channel interacting protein 3, calsenilin): (TS28, RNA in situ) PMID:16112838
- Elmo2 (engulfment and cell motility 2): (TS28, RNA in situ) PMID:31521773
- Atoh1 (atonal bHLH transcription factor 1): (TS27, knock-in reporter) PMID:19782676
- Cul5 (cullin 5): (TS28, knock-in reporter) PMID:30269386; (TS27, knock-in reporter) PMID:30269386
- Lingo1 (leucine rich repeat and Ig domain containing 1): (TS28, immunohistochemistry) PMID:18186492
- Kcnip4 (Kv channel interacting protein 4): (TS28, RNA in situ) PMID:16112838
- Hspb8 (heat shock protein family B (small) member 8): (TS28, RNA in situ) PMID:22213583
- Cadps (Ca2+-dependent secretion activator): (TS28, immunohistochemistry) PMID:16506193
- Rtn4rl1 (reticulon 4 receptor-like 1): (TS28, RNA in situ) PMID:14664809
- Kcnip1 (Kv channel-interacting protein 1): (TS28, RNA in situ) PMID:16112838
- Barhl1 (BarH like homeobox 1): (TS28, RNA in situ) PMID:15044550; (TS27, knock-in reporter) PMID:15044550; 1 more
- Sv2a (synaptic vesicle glycoprotein 2a): (TS28, immunohistochemistry) PMID:23937191; (TS27, immunohistochemistry) PMID:23937191
